GO term: negative regulation of Golgi to plasma membrane protein transport
Species: Danio rerio
Database: Gene Ontology annotations
Description: Any process that stops, prevents, or reduces the frequency, rate or extent of the transport of proteins from the Golgi to the plasma membrane.
Identifier: GO:0042997
Synonyms: down regulation of Golgi to plasma membrane protein transport; down-regulation of Golgi to plasma membrane protein transport; downregulation of Golgi to plasma membrane protein transport
Parent terms: is a regulation of Golgi to plasma membrane protein transport; is a negative regulation of protein transport; is a negative regulation of protein localization to plasma membrane
Regulates: negatively regulates Golgi to plasma membrane protein transport
Aspect: biological process
Evidence codes: IBA biological aspect of ancestor; ISS sequence or structural similarity

Genes annotated directly (2):
- aldh7a1 (aldehyde dehydrogenase 7 family, member A1): involved in, ISS
- lyplal1 (lysophospholipase like 1): involved in, IBA
